GO term: renal vesicle progenitor cell differentiation
Species: Canis lupus familiaris
Database: Gene Ontology annotations
Description: The process in which relatively unspecialized cells acquire specialized structural and/or functional features that characterize the renal vesicle progenitor cells of the kidney as it progresses from its formation to the mature state. A renal vesicle progenitor cell is a cell that will give rise to terminally differentiated cells of the renal vesicle without self-renewing.
Identifier: GO:0072184
Parent terms: is a cell differentiation involved in kidney development; part of renal vesicle development
Aspect: biological process
Evidence codes: IEA electronic annotation

Genes annotated directly (1):
- OSR1 (odd-skipped related transcription factor 1): involved in, IEA
